Organism: Homo sapiens
Source: DGIdb

Targets (16):
- TUBB8 (tubulin beta 8 class VIII): DTC
- TUBA1A (tubulin alpha 1a): DTC
- TUBA1C (tubulin alpha 1c): DTC
- TUBA4A (tubulin alpha 4a): DTC
- TUBA3C (tubulin alpha 3c): DTC
- TUBA3D (tubulin alpha 3d): DTC
- TUBB3 (tubulin beta 3 class III): DTC
- TUBA1B (tubulin alpha 1b): DTC
- TUBB4B (tubulin beta 4B class IVb): DTC
- TUBB6 (tubulin beta 6 class V): DTC
- TUBB4A (tubulin beta 4A class IVa): DTC
- TUBB2B (tubulin beta 2B class IIb): DTC
- TUBB2A (tubulin beta 2A class IIa): DTC
- TUBA3E (tubulin alpha 3e): DTC
- TUBB1 (tubulin beta 1 class VI): DTC
- TUBB (tubulin beta class I): DTC

Compound: MAYTANSINE
